Pathway: Acyl chain remodeling of CL
Species: Rattus norvegicus
Database: Reactome, Enrichment Map gene sets
Identifier: R-RNO-1482798.1
Note: members projected from human orthologs

Genes (5):
Tafazzin, Hadhb, Hadha, Pla2g4a, Lclat1
